urinary calculus
Homo sapiens, Harmonizome dataset GAD Gene-Disease Associations

disease cluster belonging to disease group metabolic (Genetic Association Database)

Set type: disease
Association: gene-disease associations curated from genetic association studies
Measurement: genetic association by data aggregation from genome-wide association and other genetic association studies

Genes (8):
CDH1, CYP17A1, EGFR, IGF2, SPP1, TAP1, TAP2, VEGFA
